Organism: Rattus norvegicus
Source: Gene Ontology annotations
Aspect: molecular function
Evidence codes: IEA electronic annotation; ISO sequence orthology

Genes annotated directly (3):
- Eya1 (EYA transcriptional coactivator and phosphatase 1): enables, ISO
- Eya2 (EYA transcriptional coactivator and phosphatase 2): enables, IEA; ISO
- Eya3 (EYA transcriptional coactivator and phosphatase 3): enables, ISO

GO term: histone H2AXY142 phosphatase activity
Catalysis of the reaction: histone H2AX tyrosine phosphate (position 142) + H2O = histone H2AX tyrosine (position 142) + phosphate.
Identifier: GO:0140793
Synonyms: histone H2-Y142 phosphatase activity; histone tyrosine phosphatase activity (H2-Y142 specific)
Parent terms: is a histone phosphatase activity
